GO term: acetate transmembrane transporter activity
Species: Pseudomonas aeruginosa PAO1
Database: Gene Ontology annotations
Description: Enables the transfer of acetate from one side of a membrane to the other. Acetate is the 2-carbon carboxylic acid ethanoic acid.
Identifier: GO:0015123
Parent terms: is a monocarboxylic acid transmembrane transporter activity
Aspect: molecular function
Evidence codes: IBA biological aspect of ancestor

Genes annotated directly (1):
- PA3234 (acetate permease): enables, IBA
